chromate transport
Aspergillus nidulans FGSC A4, Gene Ontology annotations

The directed movement of chromate into, out of or within a cell, or between cells, by means of some agent such as a transporter or pore.

Identifier: GO:0015703
Parent terms: is a inorganic anion transport
Aspect: biological process
Evidence codes: IEA electronic annotation

Genes annotated directly (2):
- ANIA_03341 (putative chromate ion transporter): involved in, IEA
- ANIA_05427 (chromate transporter): involved in, IEA
